Organism: Homo sapiens
Source: miEAA, SM2miR mature

microRNAs (1):
- hsa-miR-25-3p

microRNA set: Isoliquiritigenin
